Organism: Homo sapiens
Source: Harmonizome dataset ENCODE Histone Modification Site Profiles
Set type: histone modification site profile
Association: gene-histone modification site profile associations by modification of histone near gene in cell line
Measurement: histone DNA-binding by ChIP-seq

Genes (1918):
A4GNT, AAMP, AARSD1, ABCA1, ABCB9, ABCC3, ABHD11, ABHD17A, ABR, ABTB2, ACAD10, ACBD4, ACD, ACHE, ACOT11, ACP7, ACSL3, ACTA1, ACTR1B, ACVR2A, ADAM10, ADAM23, ADAMTS7, ADCY3, ADIPOR2,
ADISSP, ADK, ADRA2B, AGO1, AHSA1, AIDA, AIRIM, AKAP17A, ALG2, ALK, ALKBH4, ALX1, AMDHD2, AMIGO3, AMZ1, ANG, ANGPT4, ANKDD1A, ANKLE1, ANKMY1, ANKRD11, ANKRD12, ANKRD35, ANKRD36BP1, ANKRD39,
ANKRD50, ANKRD52, ANKS6, ANO1, ANTXR1, ANXA11, AOC2, AP1G1, AP2M1, AP3B2, AP3M1, APEH, APRT, AQP1, ARF4, ARF6, ARFIP2, ARHGAP20, ARHGAP23, ARHGEF16, ARHGEF3, ARHGEF7, ARIH2, ARIH2OS, ARL16,
ARL6IP1, ARL8A, ARMCX3, ARPC1A, ARV1, ASB3, ASCL1, ASGR1, ASIC1, ASMT, ASPRV1, ATF1, ATG16L2, ATL2, ATP10A, ATP11A, ATP11AUN, ATP1B1, ATP2C2, ATP5PB, ATP6V0A1, ATP6V0B, ATP6V0C, ATP6V1B1, ATP6V1C2,
ATP8A2, ATP8B3, ATPAF2, ATRN, ATXN2L, AURKAIP1, B3GALT2, B3GALT4, B3GAT1, B3GAT2, B3GNT5, B4GALNT3, B4GALNT4, BAALC, BAALC-AS2, BAG4, BAIAP2L2, BAMBI, BANF1, BAZ1B, BCLAF1, BDP1, BICDL1, BIK, BIRC6,
BLOC1S4, BMP1, BMP4, BOC, BOP1, BPESC1, BRAP, BRAT1, BRCC3, BRD10, BRD4, BRICD5, BROX, BSDC1, BTBD16, BTBD7, BTC, BTF3L4, BTG1, BTG2, BUD23, BZW1, C10orf71, C15orf40, C18orf32,
C19orf48P, C1orf122, C1orf50, C1QB, C1QC, C20orf203, C21orf58, C22orf15, C2CD4A, C2orf76, C3orf36, C3orf70, C3P1, C6orf120, C6orf62, C8orf44, C8orf44-SGK3, C9orf152, CABIN1, CABP7, CACNA1C, CACNA1G, CACNG3, CACNG4, CALCA,
CALM2, CALML4, CALR, CAMK1, CAMK2B, CAMK2N1, CAMSAP3, CAPN14, CAPN3, CAPN6, CAPN7, CAPNS1, CARD19, CAVIN1, CBARP, CBR3, CBX5, CCDC127, CCDC142, CCDC51, CCDC63, CCDC71, CCDC80, CCDC88B, CCDC9B,
CCIN, CCN1, CCNA2, CCNI, CCNJL, CCNL1, CCNL2, CCT4, CCT8, CD320, CD79B, CD96, CDC16, CDC26, CDC27, CDC34, CDC42EP1, CDC42SE1, CDC5L, CDH15, CDH23, CDH24, CDH5, CDK12, CDK16,
CDK19, CDKN1B, CDKN1C, CDKN2AIP, CDS1, CEACAM6, CEACAM8, CEBPZ, CEMIP, CEP43, CERKL, CES5A, CFAP100, CFAP157, CFAP46, CFAP58, CGN, CGNL1, CH25H, CHP2, CHRDL1, CHRM4, CHRNA3, CHRNA7, CHRND,
CHST3, CHSY1, CHTF18, CIC, CILP, CIMAP1A, CINP, CIRBP, CIRBP-AS1, CITED1, CKS2, CLASRP, CLCNKA, CLIP2, CLK4, CLMB, CLVS1, CMC4, CMTM2, CMTM8, CNIH2, CNOT11, CNOT7, CNPPD1, CNR1,
CNRIP1, COASY, COG2, COL12A1, COL6A4P1, COLCA1, COLEC12, COLQ, COPS4, CORO2A, COX19, COX5A, COX6A1, CPLX1, CPN2, CPNE2, CPNE4, CPNE5, CPSF4, CPSF7, CRABP1, CRAMP1, CREB3L1, CREBZF, CRISPLD2,
CRK, CRLF1, CROCC, CRTAC1, CRYBG2, CSE1L, CSMD3, CSNK1A1, CSNK1G2-AS1, CSPG5, CSTF2T, CTLA4, CTNNAL1, CTSB, CTSH, CTTNBP2, CUL9, CWC25, CXCL17, CXCR1, CXorf38, CXorf65, CYB5R3, CYBA, CYBRD1,
CYC1, CYCS, CYP3A5, CYTH3, DAPK3, DAZAP2, DBI, DCAF13, DCAF15, DCHS1, DCT, DCUN1D1, DCUN1D2, DDA1, DDAH1, DDAH2, DDB1, DDB2, DDIT3, DDX11L2, DDX24, DEFA10P, DEFB135, DENND1A, DENND2A,
DGKD, DGKG, DGKZ, DHFR, DHPS, DHX9, DIDO1, DIO3OS, DIPK1C, DKK2, DKKL1, DLL3, DLX6, DNAAF2, DNAJA1, DNAJB1, DNAJB12, DNAJB6, DNAJC30, DNAJC4, DNAJC5, DNASE1, DNHD1, DNMBP-AS1, DOCK5,
DOCK9, DPYSL5, DQX1, DRAXIN, DRD1, DSE, DTNB, DUSP1, DUSP15, DUSP2, DUSP23, DUSP28, DUSP4, DUSP6, DVL1, DVL3, DYM, DYNC1LI2, DYRK4, DYSF, DZIP1L, EAF2, EDA, EEF1A1, EFCAB14,
EFCC1, EFNA1, EFNA4, EFNA5, EGR1, EGR4, EHBP1L1, EI24, EID3, EIF1, EIF1AD, EIF2A, EIF2B2, EIF2S2, EIF3A, EIF4A3, EIF4E2, EIF4EBP2, EIF5, EIF5A, ELOF1, ELP2, EMG1, EMSY, EN1,
ENDOD1, ENOPH1, ENOX1, ENPP1, ENTPD3, ENTREP1, EOGT, EOMES, EPAS1, EPHA10, EPHA4, EPN1, EPN3, EPS15L1, EPS8L2, ERBB3, ERC1, ERICH6B, ERLEC1, ESCO1, ESPNP, ESRP1, ESRP2, ESRRA, ETNK2,
ETV3, ETV4, EVA1C, EXOSC6, F10, FABP3, FAM107A, FAM110D, FAM120C, FAM131B, FAM193A, FAM24A, FAM43B, FAM81A, FAM89B, FAU, FAXC, FBRS, FBXL18, FBXL22, FBXL3, FBXL6, FBXO21, FCRL4, FCRL6,
FEN1, FEZ2, FEZF1, FGD3, FGD5, FGF18, FGF5, FGF9, FGFBP2, FGFR3, FHIP1A, FIBCD1, FIGNL2, FIS1, FLCN, FLJ42393, FLJ44511, FLT1, FLT3, FLVCR2, FMN1, FNBP4, FNDC4, FOS, FOSB,
FOXE1, FOXF1, FOXM1, FOXO3, FOXP2, FRAS1, FRAT2, FRMD3, FRMD4A, FRRS1L, FST, FSTL3, FTH1, FTL, FTSJ3, FXR2, FXYD1, FYTTD1, FZD5, FZD8, G3BP2, GABARAPL2, GABBR2, GABRP, GADD45B,
GALNS, GALNT12, GALNT2, GALR3, GANAB, GAREM2, GAS5, GASK1B, GBA2, GCC1, GCK, GCKR, GDAP2, GDI1, GDPD5, GFOD2, GFRA2, GFRA3, GFRA4, GGA3, GGN, GGT7, GID4, GID8, GJA3,
GJA4, GLB1, GLB1L3, GLCE, GLE1, GLI1, GLI3, GLIS1, GLIS2, GLRA2, GLRX, GLRX3, GLUD1, GMDS, GMNN, GNA13, GNB1L, GNG8, GOLGA7B, GOLGA8A, GP5, GPALPP1, GPHN, GPR12, GPR15,
GPR151, GPR161, GPR18, GPR21, GPR31, GPR35, GPR83, GPR88, GPRC5C, GPS2, GREM1, GRIA4, GRIK5, GRM8, GRPEL1, GSG1, GSTZ1, GSX2, GTF2A2, GTF2B, GTPBP4, GUCA1A, GUCD1, GUK1, H1-0,
H1-10, H1-10-AS1, H1-4, H1-9P, H2BC5, H3-3B, H3C10, HABP4, HAP1, HAUS3, HBP1, HCG18, HCG26, HCLS1, HDHD3, HEBP1, HECTD3, HECTD4, HES2, HES6, HES7, HEY2, HGS, HM13, HMGB4,
HMGN2, HNRNPA1, HNRNPA1P10, HNRNPDL, HNRNPK, HNRNPU, HOMER2, HOOK2, HOPX, HOXC11, HOXD10, HPS1, HS2ST1, HS3ST1, HS3ST2, HS3ST3B1, HS3ST6, HSBP1, HSD17B2, HSF1, HSP90AB4P, HSP90B1, HSPA2, HSPA5, HSPB7,
HTR7P1, HTRA4, HUNK, ICAM4, ID1, ID3, IDH3G, IER5, IER5L, IFI27L1, IFI30, IFITM1, IFNA13, IFNGR1, IFT140, IGF2, IGF2BP1, IGF2BP2, IGFBP1, IGFBP3, IGSF21, IGSF3, IL13RA1, IL16, IL17A,
IL17RD, IL17REL, IL19, IL20RA, IL31, IL4R, ILF3, ILK, IMMT, IMP3, IMP4, INA, INAFM1, ING5, INKA1, INSM2, INTS1, IQCB1, IQCN, IRF1, IRF2BP1, ISG20L2, ISLR2, ITGA1, ITGA6,
ITGB5, ITIH3, JAZF1, JAZF1-AS1, JMJD1C, JRK, JUNB, KAT5, KAT7, KAT8, KAZN, KCNA6, KCNE1, KCNE3, KCNG1, KCNH4, KCNK13, KCNN2, KCNQ5, KCNRG, KCNS3, KCTD12, KDELR3, KDM3A, KEL,
KIAA0232, KIAA0930, KIAA1210, KIF26A, KIFC3, KIRREL2, KLC1, KLF4, KLF8, KLHL2, KLHL26, KLHL28, KLK13, KNG1, KRT13, KRT15, KRT35, KRT85, KRTAP5-5, KTI12, KY, LAMB2, LARGE1, LARP1, LBX1,
LCE5A, LCNL1, LCORL, LDHAL6B, LDHC, LDLRAD4, LGI1, LGI2, LGI3, LGMN, LHB, LHX1, LHX5, LIAS, LIN28A, LINC00092, LINC00200, LINC00207, LINC00229, LINC00469, LINC00475, LINC00520, LINC00574, LINC00596, LINC02210,
LINC02716, LINC02860, LINGO3, LINGO4, LIPG, LOC100129924, LOC100131496, LOC100132891, LOC100287036, LOC100288748, LOC100289511, LOC100505478, LOC100505666, LOC100506085, LOC100506314, LOC100506472, LOC100506548, LOC100507351, LOC100507651, LOC100652768, LOC143188, LOC145474, LOC148413, LOC158435, LOC283332,
LOC283440, LOC283731, LOC286059, LOC440461, LOC646862, LOC653160, LOC653486, LOC731424, LOC93622, LOXL4, LPAR1, LPIN1, LRATD1, LRFN2, LRFN3, LRGUK, LRIG2, LRP2, LRP4, LRRC38, LRRC45, LRRC56, LRRC75A, LRRFIP1, LRRTM2,
LRWD1, LSM1, LSM7, LTAP1, LTBR, LTN1, LUC7L, LUZP1, LY6D, LY6K, LYPD2, LYPLA2, LYSET, LYSMD3, LZTS1, MACF1, MAD2L2, MADD, MAFA, MAFB, MAGEA11, MAGEB1, MAGEB4, MAGI1, MAL,
MAML3, MAN2A1, MAN2B1, MAN2C1, MAP1S, MAP3K8, MAP4K4, MAP6, MAP7, MAPK9, MAPRE2, MARS2, MAST1, MAZ, MBD3, MBD6, MCM8, MDP1, MEA1, MEAF6, MECOM, MED17, MED19, MEDAG, MEF2D,
MEMO1, MESTIT1, METRN, METTL14, METTL25B, METTL26, MFAP2, MFSD2B, MFSD6L, MFSD8, MGARP, MGAT4B, MICALL1, MICALL2, MIER2, MIGA2, MIOX, MIR103A1, MIR103B1, MIR1207, MIR1225, MIR124-2, MIR1248, MIR1266, MIR1282,
MIR1289-2, MIR1292, MIR1304, MIR130A, MIR1322, MIR1324, MIR133B, MIR142, MIR1470, MIR1471, MIR148A, MIR148B, MIR150, MIR1539, MIR181A2, MIR181B2, MIR185, MIR188, MIR193B, MIR199A1, MIR2116, MIR22, MIR26B, MIR3064, MIR30E,
MIR3130-1, MIR3130-2, MIR3146, MIR3153, MIR3154, MIR3155A, MIR3155B, MIR3173, MIR3193, MIR3198-1, MIR3605, MIR3648-1, MIR3649, MIR3652, MIR3656, MIR365B, MIR3661, MIR3663, MIR3687-1, MIR3691, MIR3939, MIR3975, MIR4261, MIR4269, MIR4270,
MIR4272, MIR4273, MIR4284, MIR4285, MIR4289, MIR429, MIR4291, MIR4298, MIR4304, MIR4306, MIR4309, MIR4310, MIR4322, MIR4426, MIR4442, MIR4505, MIR4517, MIR4521, MIR4530, MIR4540, MIR4639, MIR4649, MIR4657, MIR4658, MIR4665,
MIR4667, MIR4683, MIR4725, MIR4727, MIR4728, MIR4745, MIR4754, MIR4762, MIR4769, MIR4779, MIR4783, MIR4797, MIR483, MIR5047, MIR505, MIR600, MIR611, MIR614, MIR615, MIR620, MIR630, MIR631, MIR634, MIR641, MIR663A,
MIR7-3, MIR7-3HG, MIR765, MIR936, MIRLET7A1, MIRLET7BHG, MIRLET7F1, MKI67, MLLT10P1, MLLT11, MLLT6, MMP28, MND1, MOAP1, MOB1A, MORN1, MPP2, MPP3, MPRIP, MRFAP1, MRI1, MRPL17, MRPL18, MRPL21, MRPL43,
MRPL49, MRPS5, MSC, MSH3, MSH4, MSL1, MST1L, MT1A, MT1B, MT1G, MT1H, MT3, MTCP1, MTERF3, MTFMT, MTHFD2, MTRNR2L2, MTRNR2L3, MUC12, MUS81, MVP, MYH11, MYL12B, MYL6, MYO18A,
MYO5B, MYO7A, MYOM2, MYRIP, NAA30, NANS, NAPG, NASP, NCAPD3, NCKAP5L, NCOR1, NDRG4, NDUFA7, NDUFAB1, NDUFAF7, NDUFB10, NDUFS7, NEGR1, NEK5, NELL1, NEUROD1, NFYA, NGB, NHERF2, NHS,
NICOL1, NIN, NIPA1, NKIRAS1, NKX1-2, NKX2-5, NKX6-3, NNAT, NOAZFP, NODAL, NOL10, NOL7, NOP56, NOVA2, NOXO1, NOXRED1, NPAS1, NPBWR1, NPLOC4, NPPA-AS1, NPTXR, NR1H2, NR6A1, NRADDP, NRF1,
NSMCE2, NSMCE3, NT5C, NT5C2, NTAN1, NTM, NTMT1, NTN3, NTN4, NUDT21, NUFIP1, NWD2, NXPH1, NXPH3, OARD1, OAS1, OAT, OAZ1, OC90, OCIAD2, OGA, OGFOD1, OLFML3, OPALIN, OR51D1,
OR6S1, OR8A1, OR8B8, OR8D4, ORAI3, ORC6, OTOP2, OTUB1, P3H1, P3H3, PA2G4, PABPC1, PACSIN2, PACSIN3, PAFAH1B2, PAIP2, PALD1, PAPOLA, PAPOLG, PAQR4, PARD6A, PARD6G, PATL1, PAX1, PBXIP1,
PCDH19, PCDH8, PCMT1, PCNT, PCSK6, PDE12, PDE4A, PDGFA, PDGFRA, PDLIM3, PDLIM4, PDPK1, PDPN, PDRG1, PDXP, PELO, PET100, PFKFB3, PFN1, PGAM1, PGAM2, PGD, PHB2, PHETA1, PHRF1,
PHTF2, PI4KB, PIANP, PIEZO2, PIK3C2A, PIK3C2B, PIK3R2, PIP4K2C, PITPNM1, PKP2, PLA2G5, PLAT, PLAU, PLBD2, PLCD3, PLEKHA8, PLEKHB1, PLEKHB2, PLEKHG2, PLEKHG3, PLEKHH1, PLK5, PLPP3, PLXDC1, PLXNA1,
PLXNB3, PMAIP1, PMS2P3, PNKD, PNMA8A, PNOC, PNPLA1, PNPLA5, PODNL1, PODXL2, POLDIP3, POLH, POLR2A, POLR2L, POLR3E, POMT2, POU2AF3, PPARA, PPARD, PPFIA4, PPIA, PPIB, PPIL4, PPM1D, PPM1J,
PPP1R12C, PPP1R14B, PPP1R15A, PPP1R1A, PPP1R35, PPP1R36, PPP2CA, PPP4C, PPP4R2, PRDM13, PRDM6, PRDM8, PREB, PREP, PRG3, PRICKLE1, PRKACA, PRKAG3, PRKCB, PRKCD, PRKCQ, PRKRIP1, PRM3, PRMT1, PRO0611,
PROK1, PROKR1, PROM1, PROSER3, PRPF19, PRPF38B, PRPF4, PRPH, PRR22, PRR29, PRR5-ARHGAP8, PRRT1, PRRT4, PSCA, PSMA7, PSMB4, PSMB8, PSMD1, PSMD12, PSMD6, PTCD1, PTDSS1, PTDSS2, PTGS1, PTHLH,
PTK7, PTMS, PTPN1, PTPN14, PTPN2, PTPN23, PTPRE, PTPRK, PURB, PXN, PYDC1, QRICH1, RAB11B, RAB11FIP1, RAB11FIP3, RAB11FIP4, RAB11FIP5, RAB3A, RAB3GAP1, RABAC1, RABGAP1, RABGAP1L, RABGGTB, RACK1, RAD17,
RAD23A, RAD23B, RAD54L, RALGPS1, RAMP3, RAP2B, RARG, RASGRF1, RASL12, RBBP6, RBFOX2, RBM15, RBM39, RBM8A, RBPMS2, RCAN3, RCAN3AS, RCE1, RELA, RER1, RFXANK, RGP1, RGS12, RHBDL1, RHEB,
RHNO1, RHOF, RHPN1, RHPN1-AS1, RILP, RINT1, RIOK3, RIOX1, RIPOR2, RMI1, RNASE4, RNASE8, RNF144B, RNF150, RNF186, RNF19B, RNU12, ROCK1P1, ROR2, RORC, RP9, RPL13AP6, RPL14, RPL15, RPL17,
RPL17-C18orf32, RPL18A, RPL24, RPL29, RPL38, RPL4, RPL9, RPLP1, RPP25, RPS11, RPS12, RPS15AP10, RPS2, RPS25, RPS26, RPS28, RPS3A, RPS5, RPS6KA4, RRP8, RSPO3, RSRP1, RTBDN, RTF1, RTL10,
RTN1, RTN2, RTN4RL1, RTN4RL2, RTP3, RUBCN, RUNDC1, RUNX1-IT1, RUSC1, RYR3, S100A10, S100A3, S100PBP, S1PR5, SAMD4A, SAMD5, SAMM50, SAP25, SAPCD2, SARM1, SBNO1, SCAF8, SCAMP5, SCAND2P, SCAND3,
SCAPER, SCARA5, SCARNA4, SCARNA9L, SCGB1C1, SCGB1D1, SCN8A, SCNN1B, SCOC, SCYL1, SDF2L1, SDHA, SDHAF1, SDHAF2, SEC14L3, SEC31A, SEC61B, SELENOF, SELENOS, SELENOT, SEMA3G, SEMA5B, SENP3, SENP3-EIF4A1, SEPHS2,
SEPTIN3, SERINC3, SERP1, SERP2, SERPINA5, SERPINB1, SERPINE2, SESN3, SETD1A, SEZ6, SEZ6L2, SFPQ, SFRP2, SFSWAP, SGSH, SGSM1, SH3PXD2A, SHANK1, SHANK3, SHBG, SHISA2, SHISA3, SHISA7, SHMT2, SIAH3,
SIGLEC5, SIK1, SIVA1, SIX6, SKI, SKP1, SLAIN2, SLAMF8, SLC10A4, SLC22A1, SLC22A2, SLC22A31, SLC22A4, SLC25A1, SLC25A32, SLC25A4, SLC25A44, SLC25A5, SLC25A5-AS1, SLC25A6, SLC26A11, SLC30A1, SLC32A1, SLC35A2, SLC35D3,
SLC35F1, SLC38A2, SLC39A2, SLC41A3, SLC45A4, SLC4A4, SLC52A2, SLC5A1, SLC7A8, SLC9D1, SLED1, SLF2, SLIT1, SLMAP, SMAD3, SMAD7, SMARCB1, SMARCD2, SMIM10, SMIM5, SMIM7, SNAPC2, SNHG9, SNIP1, SNORA10,
SNORA12, SNORA14A, SNORA14B, SNORA16A, SNORA18, SNORA21, SNORA27, SNORA28, SNORA33, SNORA36A, SNORA4, SNORA40, SNORA44, SNORA48, SNORA50A, SNORA51, SNORA52, SNORA53, SNORA55, SNORA61, SNORA62, SNORA63, SNORA64, SNORA67, SNORA68,
SNORA69, SNORA70, SNORA71A, SNORA71C, SNORA74A, SNORA78, SNORA7B, SNORA81, SNORD10, SNORD100, SNORD101, SNORD102, SNORD110, SNORD111B, SNORD117, SNORD119, SNORD15B, SNORD16, SNORD17, SNORD18A, SNORD18B, SNORD18C, SNORD19, SNORD19B, SNORD1A,
SNORD1B, SNORD2, SNORD21, SNORD22, SNORD26, SNORD27, SNORD28, SNORD29, SNORD30, SNORD31, SNORD32A, SNORD33, SNORD34, SNORD35A, SNORD35B, SNORD42A, SNORD44, SNORD45A, SNORD45B, SNORD45C, SNORD47, SNORD4A, SNORD4B, SNORD52, SNORD56,
SNORD57, SNORD58A, SNORD58B, SNORD58C, SNORD60, SNORD69, SNORD70, SNORD73A, SNORD74, SNORD75, SNORD76, SNORD77, SNORD78, SNORD79, SNORD8, SNORD80, SNORD82, SNORD83A, SNORD83B, SNORD86, SNORD87, SNORD88A, SNORD88B, SNORD88C, SNORD91A,
SNORD91B, SNORD95, SNORD96A, SNORD97, SNORD99, SNRPA1, SNRPD3, SNTA1, SNTB1, SNX16, SNX30, SOBP, SOCS1, SOCS6, SOCS7, SORBS1, SOX7, SOX9, SPATA2, SPATA31E1, SPEF1, SPIRE2, SPPL2B, SPRR1A, SPRY2,
SPTBN2, SPTSSA, SQSTM1, SRPK3, SRRM3, SRRM5, SRSF12, SRSF5, SRSF7, SS18, SS18L1, SSBP4, SSR4, SSTR2, ST14, ST3GAL4, STARD5, STBD1, STK17A, STK17B, STK40, STOML2, STRA13, STX1A, STX4,
STX5, SUMO1P3, SUMO3, SV2B, SYCE1L, SYN1, SYN3, SYNCRIP, SYNDIG1L, SYNGR1, SYT16, SYT5, SYT6, TAC4, TACR1, TAF5L, TAFA2, TAGLN3, TALDO1, TAMM41, TAS2R3, TAS2R5, TBC1D10B, TBC1D10C, TBC1D14,
TBC1D3, TBC1D3F, TBCA, TBCC, TBCEL, TBXT, TCEAL5, TCF20, TCF25, TCF7L1, TCP1, TEAD2, TEAD4, TECPR2, TEF, TENM4, TESC, TESK1, TESK2, TET3, TEX26, TEX261, TEX38, TFAP2B, TFCP2L1,
TFG, TGFB1I1, TGIF2-RAB5IF, TGM1, TGM7, TGOLN2, THBS1, THEM5, THOP1, THRAP3, THRB, THUMPD1, TIAM1, TIGD1, TIGD2, TIMM10B, TIMM13, TIMM44, TIMP3, TINF2, TKFC, TKT, TLCD4-RWDD3, TLL1, TLL2,
TLX3, TM7SF2, TMA7, TMCC3, TMED1, TMEM106A, TMEM132E-DT, TMEM14EP, TMEM150A, TMEM165, TMEM171, TMEM179B, TMEM184A, TMEM185B, TMEM200B, TMEM201, TMEM208, TMEM215, TMEM216, TMEM235, TMEM25, TMEM258, TMEM259, TMEM260, TMEM38A,
TMEM38B, TMEM52, TMEM60, TMEM98, TMPPE, TMPRSS4, TMSB4X, TMX2, TMX2-CTNND1, TNC, TNFRSF10B, TNFRSF18, TNFSF9, TOGARAM1, TOMM20, TOP2B, TP53INP2, TPM1, TPP2, TPT1, TRAF7, TRANK1, TRAPPC14, TRAPPC2L, TRAPPC4,
TRH, TRIB3, TRIM36, TRIM54, TRIM71, TRMT6, TRMU, TRPC3, TRPM1, TRPM5, TRRAP, TSACC, TSC22D1, TSC22D2, TSPAN3, TSPAN4, TSPOAP1, TSPYL1, TSPYL3, TTC13, TTC31, TTC39A, TTC41P, TTLL11, TTLL12,
TTLL9, TUBA1B, TUBA4B, TUBB3, TUBGCP2, TUBGCP6, TWNK, TXNIP, UBA1, UBA2, UBA52, UBAC2-AS1, UBALD1, UBAP2L, UBB, UBC, UBE2B, UBE2J2, UBE2S, UBQLN2, UBR3, UBR4, UBXN6, UHRF2, UIMC1,
UNC119, UNC5CL, UNC79, UPK2, UQCC5, UQCRBP1, URB2, URGCP-MRPS24, USH1G, USP10, USP39, UTP14C, UTP3, VASH1, VAV2, VCAN, VCPIP1, VEZF1, VGF, VGLL2, VIM, VIPAS39, VMA22, VPS18, VPS26B,
VPS35, VPS36, VPS37A, VSIG8, VSNL1, VSTM2L, VSTM4, VWA1, WAPL, WASF2, WASHC5, WDR27, WDR3, WDR6, WDR74, WDR77, WDR83, WEE1, WIPF1, WIPF3, WIZ, WNK1, WNK4, WNT11, WNT3,
WNT6, WNT7A, WRAP53, WT1, WT1-AS, XAB2, XKR7, XPO1, XPO5, YJU2, YOD1, YPEL1, YRDC, YTHDF1, ZACN, ZBED4, ZBTB4, ZBTB43, ZC3H18, ZC3HAV1, ZCCHC24, ZDHHC13, ZFAND5, ZFP36, ZFTA,
ZNF12, ZNF24, ZNF264, ZNF281, ZNF292, ZNF394, ZNF511, ZNF543, ZNF574, ZNF623, ZNF75D, ZNF770, ZNF775, ZNF865, ZNRF1, ZRANB2, ZWILCH, ZXDC

Gene set: H4K20me1_GM12878_hg19_1
